Obstructive azoospermia
Homo sapiens, Human Phenotype Ontology gene annotations

Absence of any measurable level of sperm in his semen, resulting from post-testicular obstruction or retrograde ejaculation. This can be differentiated from obstructive azoospermia on the basis of testicular biopsy.

Identifier: HP:0011962
Parent terms: is a Azoospermia

Genes with this phenotype in their diseases (39):
- CFTR (CF transmembrane conductance regulator): Congenital bilateral absence of vas deferens (ORPHA:48, very frequent); Male infertility with azoospermia or oligozoospermia due to single gene mutation (ORPHA:399805, frequent)
- TEX11 (testis expressed 11): Male infertility with azoospermia or oligozoospermia due to single gene mutation (ORPHA:399805, frequent)
- RPL10L (ribosomal protein L10 like): Male infertility with azoospermia or oligozoospermia due to single gene mutation (ORPHA:399805, frequent)
- RNF212 (ring finger protein 212): Male infertility with azoospermia or oligozoospermia due to single gene mutation (ORPHA:399805, frequent)
- DNAH10 (dynein axonemal heavy chain 10): Male infertility with azoospermia or oligozoospermia due to single gene mutation (ORPHA:399805, frequent)
- SYCE1 (synaptonemal complex central element protein 1): Male infertility with azoospermia or oligozoospermia due to single gene mutation (ORPHA:399805, frequent)
- TAF4B (TATA-box binding protein associated factor 4b): Male infertility with azoospermia or oligozoospermia due to single gene mutation (ORPHA:399805, frequent)
- NR5A1 (nuclear receptor subfamily 5 group A member 1): Male infertility with azoospermia or oligozoospermia due to single gene mutation (ORPHA:399805, frequent)
- KLHL10 (kelch like family member 10): Male infertility with azoospermia or oligozoospermia due to single gene mutation (ORPHA:399805, frequent)
- STAG3 (STAG3 cohesin complex component): Male infertility with azoospermia or oligozoospermia due to single gene mutation (ORPHA:399805, frequent)
- SHOC1 (shortage in chiasmata 1): Male infertility with azoospermia or oligozoospermia due to single gene mutation (ORPHA:399805, frequent)
- PDHA2 (pyruvate dehydrogenase E1 subunit alpha 2): Male infertility with azoospermia or oligozoospermia due to single gene mutation (ORPHA:399805, frequent)
- CCDC34 (coiled-coil domain containing 34): Male infertility with azoospermia or oligozoospermia due to single gene mutation (ORPHA:399805, frequent)
- MSH5 (mutS homolog 5): Male infertility with azoospermia or oligozoospermia due to single gene mutation (ORPHA:399805, frequent)
- DNHD1 (dynein heavy chain domain 1): Male infertility with azoospermia or oligozoospermia due to single gene mutation (ORPHA:399805, frequent)
- MEIOB (meiosis specific with OB-fold): Male infertility with azoospermia or oligozoospermia due to single gene mutation (ORPHA:399805, frequent)
- ZSWIM7 (zinc finger SWIM-type containing 7): Male infertility with azoospermia or oligozoospermia due to single gene mutation (ORPHA:399805, frequent)
- MOV10L1 (Mov10 like RNA helicase 1): Male infertility with azoospermia or oligozoospermia due to single gene mutation (ORPHA:399805, frequent)
- FBXO43 (F-box protein 43): Male infertility with azoospermia or oligozoospermia due to single gene mutation (ORPHA:399805, frequent)
- CLDN2 (claudin 2): azoospermia, obstructive, with nephrolithiasis (OMIM:301060, 3/3)
- TERB1 (telomere repeat binding bouquet formation protein 1): Male infertility with azoospermia or oligozoospermia due to single gene mutation (ORPHA:399805, frequent)
- TDRD9 (tudor domain containing 9): Male infertility with azoospermia or oligozoospermia due to single gene mutation (ORPHA:399805, frequent)
- NANOS1 (nanos C2HC-type zinc finger 1): Male infertility with azoospermia or oligozoospermia due to single gene mutation (ORPHA:399805, frequent)
- XRCC2 (X-ray repair cross complementing 2): Male infertility with azoospermia or oligozoospermia due to single gene mutation (ORPHA:399805, frequent)
- SOHLH1 (spermatogenesis and oogenesis specific basic helix-loop-helix 1): Male infertility with azoospermia or oligozoospermia due to single gene mutation (ORPHA:399805, frequent)
- PNLDC1 (PARN like ribonuclease domain containing exonuclease 1): Male infertility with azoospermia or oligozoospermia due to single gene mutation (ORPHA:399805, frequent)
- TEX14 (testis expressed 14, intercellular bridge forming factor): Male infertility with azoospermia or oligozoospermia due to single gene mutation (ORPHA:399805, frequent)
- FANCM (FA complementation group M): Male infertility with azoospermia or oligozoospermia due to single gene mutation (ORPHA:399805, frequent)
- TEX15 (testis expressed 15, meiosis and synapsis associated): Male infertility with azoospermia or oligozoospermia due to single gene mutation (ORPHA:399805, frequent)
- SPAG17 (sperm associated antigen 17): Male infertility with azoospermia or oligozoospermia due to single gene mutation (ORPHA:399805, frequent)
- RBBP7 (RB binding protein 7, chromatin remodeling factor): Male infertility with azoospermia or oligozoospermia due to single gene mutation (ORPHA:399805, frequent)
- SYCP3 (synaptonemal complex protein 3): Male infertility with azoospermia or oligozoospermia due to single gene mutation (ORPHA:399805, frequent)
- TERB2 (telomere repeat binding bouquet formation protein 2): Male infertility with azoospermia or oligozoospermia due to single gene mutation (ORPHA:399805, frequent)
- SPINK2 (serine peptidase inhibitor Kazal type 2): Male infertility with azoospermia or oligozoospermia due to single gene mutation (ORPHA:399805, frequent)
- ADGRG2 (adhesion G protein-coupled receptor G2): Congenital bilateral absence of vas deferens (ORPHA:48, very frequent)
- ZMYND15 (zinc finger MYND-type containing 15): Male infertility with azoospermia or oligozoospermia due to single gene mutation (ORPHA:399805, frequent)
- CT55 (cancer/testis antigen 55): Male infertility with azoospermia or oligozoospermia due to single gene mutation (ORPHA:399805, frequent)
- GCNA (germ cell nuclear acidic peptidase): Male infertility with azoospermia or oligozoospermia due to single gene mutation (ORPHA:399805, frequent)
- CATIP (ciliogenesis associated TTC17 interacting protein): Male infertility with azoospermia or oligozoospermia due to single gene mutation (ORPHA:399805, frequent)
